# Korean hemorrhagic fever

Organism: Rattus norvegicus
Source: Rat Genome Database disease ontology annotations
Evidence codes: IEP expression pattern; IMP mutant phenotype

A hemorrhagic fever with renal syndrome that results in infection located in kidney, has material basis in Hantaan virus, which is transmitted by the eurasian field mouse, Apodemus agrarius, or has material basis in Seoul virus, which is transmitted by norwegian rat, Rattus norvegicus. The infection has symptom headache, has symptom back pain, has symptom abdominal pain, has symptom fever, has symptom chills, has symptom nausea, has symptom blurred vision, has symptom flushing of the face, has symptom redness of the eyes, has symptom rash, has symptom low blood pressure, has symptom acute shock, has symptom vascular leakage, and has symptom acute kidney failure, which can cause severe fluid overload.

Genes annotated directly (2):
- Foxp3 (forkhead box P3): IEP PMID:17878294
- Il2ra (interleukin 2 receptor subunit alpha): treatment, IMP PMID:17878294

Identifier: DOID:0050200
Parent terms: is a Hantavirus hemorrhagic fever with renal syndrome
